PD229614
Homo sapiens, Probes & Drugs

Targets (4):
- AMPC: biochemical pActivity 5.1
- FFP: biochemical pActivity 4.4
- PTPN11 (protein tyrosine phosphatase non-receptor type 11): biochemical pActivity 4.9
- TSHR (thyroid stimulating hormone receptor): biochemical pActivity 5.1
